MBL2 (mannose binding lectin 2) (part 4 of 6)
Homo sapiens, GTRD 20.06

Method: at least one ChIP-seq meta-cluster of the factor in the promoter, -1000 to +100 bp from the transcription start site

Bound genes, continued:
ENSG00000279988 ENSG00000258665 CHRNA4 FADD MKNK2 AVPR1A TBCK ING1 SNX15 SLC6A12 AC128687.2 ZIK1 ASIC2 REX1BD LOC105377134 ENSG00000257135 DNAJC27 ZNF566 ENSG00000233730 PPP1R11 FALEC SMAD5 RPS5 ENSG00000063587 HDDC2
SIX5 ANKRD26 BCR HROB GASK1A XRN1 SLC7A1 ACSF2 RPP38-DT DNAJC9 ARMH4 NAPG AC011500.3 SNORD115-3 SOCS3-DT UBE2A BANK1 NDUFAF3 NARS1 ALS2 OVGP1 SLC2A1-DT SNHG26 RNY4 PEX39
RNU6-240P GRIK3 RPL19P14 ENSG00000269054 P4HTM PTGS1 DMC1 CHRNA7 DIRAS2 ENSG00000258566 FASN ENSG00000281010 ARHGEF3 ENTREP1 DIS3 LOC124900175 TBC1D23 NKAP GABPB1 CCAR2 MACROD1 NFIA CWC15 CCDC57 TEX10
ENSG00000279799 WWP2 HAX1 ZFPM2 RBBP8 AC078929.1 OVCA2 MYL12A TNNC1 HEY1 SKAP2 ADAMTS14 ARFIP1 ENSG00000281676 CASK CPE ACO1 SLC26A2 MSL1 EPHA8 ENSG00000223546 AC010401.1 ENSG00000279781 SRSF3 C2
LIG3 SEPTIN4 HISLA PAQR3 CHN1 ENSG00000235944 RN7SL2 ENSG00000259910 ENSG00000170919 FBXL9P AC005972.3 CUL4B TUT7 LGALS8-AS1 LRP1B NAPSB PTPRH ENSG00000188002 METTL16 LRWD1 ENSG00000224407 MIR191 ATP6V0B SELENBP1 AL691482.3
SLC35A1 MILIP LPAR2 LSM7 FAM131C GREM2 AL139246.4 CPVL CDIPTOSP GCN1 MIR141 AC126773.6 AP000936.1 LINC00667 IFT20 ENSG00000275613 HSPB8 NFYA PRKG2 GNAI1 VEZF1 DHRS3 SLC16A9 GUSBP11 ZMYM1
C1QBP MIMS1 ARHGEF19 ENSG00000259863 BTN2A3P ENSG00000264093 SMIM19 RNA5SP158 KATNIP ITFG2-AS1 CDC42 BET1 TIMM23 ENSG00000272502 ENSG00000271109 SLC2A9 SPG21 PALMD ENSG00000256044 IGF2BP3 HNRNPAB RDH16 CLEC4OP AC122688.2 CREB1
RDXP1 RETREG1 FOXK1 HAT1 LINC03146 PTPRK UBA1 PF4 ENSG00000227295 XKR5 ZC2HC1A SCRT1 GPX7 BRF2 RNF212-DT AC107884.2 CPT1A ENSG00000237854 ENSG00000274934 ENSG00000238048 ANKRD40 LOC101929609 ENSG00000227036 AC243829.1 TBXT
PHIP PARD3B RNU6-774P ITPR1 RPA3 ENSG00000270584 SNRPB CTHRC1 MYO9B DNMT1 GUSBP2 SLC2A9-AS1 PDIK1L PPM1M BRD3 ARFGEF3 AC005920.1 DRC10 MAP3K4 MIR4664 LRRC2 SLIT1 LEMD3 METTL14-DT RPS12
AC110058.1 SEPTIN1 MARCHF11 C11orf52 BAG5 SFXN1 ZNF331 WDR74 DTX3L LYPD4 ZNF692 IRAK1BP1 PSMC2 MIX23 GPR137 LINC00486 ENSG00000254027 ZNF560 RAB39A OAZ3 AL583722.2 C18orf32 MOK RCC2P4 LOC101929536
ATAD2B SEPHS2 ENSG00000263934 DNAJC9-AS1 ZSCAN10 ZNF773 ENSG00000275674 LANCL3 AK5 CENPF LRAT DZIP1L PPM1G IGHV3-22 SHPRH AL645608.1 GSPT1 ALDH6A1 HNF4G MLKL UBXN7 AC092941.2 ZNF155 C15orf40 COL23A1
DUX4L18 CSNK1G1 TRAPPC12 MTBP PODXL2 ENSG00000273129 SLITRK6 KHDC1-AS1 LOC100419693 FAM27C TMEM185B PDIA3 AKAP3 ENSG00000256007 COA8 ATP6V0C NPTN ENSG00000260249 LSM4 TMPRSS11E SYNPO2L-AS1 MNT HMGCR ADAMTS7P1 CLEC2A
ENSG00000269145 SNHG3 S100A11P5 AL132857.1 AL358933.1 ENSG00000240875 ENSG00000278144 GHR EEIG2 SPEN FHIP1B SLC25A10 CC2D1A POLD3 AIPL1 HTR3B ENSG00000257865 PELI2 GBA1 LYST KPTN ENSG00000259717 MDGA1 BLZF1 SSH1
ENSG00000278982 RPS16 ENSG00000279329 RPL13A AC098934.4 CLVS1 ZNF573 LOC124905268 NCEH1 PANK2 SLC22A8 AC106028.4 H2AC10P ENSG00000226570 RPLP2 CD276 CAMKK2 HCFC1R1 ZNF281 LOC124904522 TBL1XR1 SYBU IQCB1 ENSG00000260614 CNOT6
RPL36A-HNRNPH2 SNORD84 LEF1-AS1 MIR7845 ENSG00000229862 CTSB GPR137B MFSD12 AL162311.3 RN7SL144P ENSG00000263958 AL049796.1 ZNF568 SHPK CTDSP2 CALCOCO2 GRIN1 JAKMIP1-DT KRT18P46 AC073046.1 ARRDC2 NAXD ENSG00000273345 IL12RB2 ENSG00000238166
IARS1 ABCF3 LNX1 TRIM23 HEXA-AS1 JDP2 CHODL TOMM22 RCC2 TAFA5 ARNT2 HOXC10 NASP TP53TG1 AC004069.1 LRCH4 GFRA3 MGMT ARMC10 ENSG00000249116 MRPL36 IGLV2-8 POC1A HSP90AA1 ENSG00000282840
AMER1 AC112236.2 AC233280.1 BZW2 SNORA26 RNU6-800P ENSG00000213148 AC005540.1 RFX2 ASB13 AFAP1L2 ZNF667 PYGB PITPNA COA3 ZCRB1 ZFP69B TRAV13-2 ZNF12 PRPF8 RIMOC1 ENSG00000234397 GAN KCNIP1-AS1 NDUFA9
PORCN-DT LINC00877 DCTN3 HYLS1 IRAG1-AS1 ZNF473-AS1 ADRB1 LINC03052 ALDH4A1 MECR AC011450.1 IFNWP19 CDC14B HYPK C1orf105 CLN8 ENSG00000261717 ZNF410 MIR1258 DACT3-AS1 PIR FBXO42 LAMC1 KLF16 HNRNPLL
MSX1 DIP2C-AS1 ERICH6 ENSG00000230658 NAMPT-AS1 ELAC2 CLSTN2 REV1 WDR18 ENSG00000255339 ATP2A1-AS1 ZNF132 IL5RA EMD ENSG00000259350 HES4 CPNE4 FAS PCDHA12 ATP6V1E1 NAA80 ANK2 ENSG00000281137 ENSG00000268790 CYB5D2
GARS1 RPL19 RPL26P8 CCZ1 MACIR MIR1284 ENSG00000244153 ENSG00000283189 C2CD2 ENSG00000270549 FZD4 PCBP2 SPIRE1 STRIP1 TVP23C LYNX1 TOB1-AS1 ELP5 NDUFB7 KCNC3 AC007223.1 ARF4 TNFAIP2 TADA2A LSS
VDR LINC01805 SLC37A2 RNA5SP66 PKNOX1 ATP5MG SRXN1 SAXO4 XPNPEP3 RXYLT1 CEP41 ZFX-AS1 RNU4-75P NYAP1 AC005972.1 MMP20-AS1 EN2 ZC3H3 AC233992.1 ANO7 SLC38A2-AS1 RPS26P4 FAM221A CCDC198 WTAP
DVL1 KIF23-AS1 IRAK1 DPH5-DT LINC00612 ENSG00000225407 CYP4V2 ZCCHC17 SFRP4 THUMPD1 ENSG00000219150 RN7SL518P AC090409.2 CYCS SND1 ZNF799 PRMT7 TUBB8P1 RBM28 ZNF805 ODAM AL109614.1 ZNF221 AC005342.1 MBD3L1
PCGEM1 COX7A2 RB1CC1 PIP4P1 SEC23A-AS1 AC034238.3 ACTN2 ENSG00000223503 UGT2B4 WDR89 BTN3A3 RHCE ENSG00000260159 EDNRA ERCC3 CCS GSEC MICOS10 CIAPIN1 CCDC28A-AS1 RPL37AP3 GCC2 IRX4 TTBK1 YPEL3-DT
TTC12-DT ZNF397 GPR37 CLPP ENSG00000272455 LINC01115 ITM2BP1 AL662791.1 ANKRD16 GTPBP8 LINC02213 C2CD2L TMEM217 HBEGF RPL23 UPRT MIRLET7IHG AL022318.1 RNA5SP232 ZNF56P S100A4 ENSG00000254732 MAP4K1-AS1 STK32B RASD2
ENSG00000268889 GAA CSTF3-DT FBXW9 ENSG00000259522 NCAPH KCNJ5 XPA NDN NEAT1 CCT5 ANKS1B SLC9A3 MIR3190 ZNF414 MDS2 ENSG00000229473 CNRIP1 TTC23 AC061961.1 NDUFS5 NUP188 ENSG00000279806 ZNF471 AC079174.1
SLC27A5 PPID AC134682.1 KLF11 OMA1 TLL2 RPL9P28 STT3B SLC17A3 SIRAL2 AL118522.1 BOC ENSG00000281348 BLOC1S4 NMUR1 STT3A-AS1 ID2 RCAN2 SUB1 TYRP1 KCNS2 FAM169A GSTZ1 ANKRD63 DHX34
PVR MYO18A UBE2F-SCLY ENSG00000259215 ENSG00000227755 SAMD4B C1RL NTPCR HNRNPD ELAVL2 TRIM21 ARHGAP23 AC105105.4 PLB1 EGLN2 BLTP3B ENSG00000255161 ETNK2 DAP STK38L MAPRE2 SLC25A18 MCTP1 FGFR1 ENSG00000251685
ENSG00000148362 SLC50A1 SLC22A15 ZNF232 RBBP7 ABHD17B FKBP8 ESR1 TSPAN31 PPP1R35-AS1 ADAMTSL1 EFHD2 AC009133.4 AL390860.1 AC087399.1 ENSG00000259788 OTUD6B-AS1 RHBG LINC00907 GGCX DLX4 CHRM1 ORC3 ID4 GABRG3
AC004053.1 DTD2 VAMP4 EIF2B5 RAB26 DYNC2I2 RBBP9 MT-TS2 CALCOCO1 PDZD7 AC105046.1 DPAGT1 TIMP3 LRRD1 MTX2 ENSG00000226944 ZNF625 ENSG00000111850 FRA10AC1 LINC01322 BAG2 SELENOT TMEM9B NUP50 ENSG00000267905
LINC01411 FAM184B CASP3 NOTCH2P1 CD80 POLR3G PRR14L UTRN RBM4B RRAGC UST ENSG00000277583 RPRD2 RNASEH2A RFX5-AS1 TSPAN15 SH3KBP1 TMEM134 TMEM214 NBPF11 JUNB RAD51D TNFRSF25 CCDC92B AC126696.1
MALT1 DBNDD2 KIRREL3-AS3 ZNF367 UBASH3B ZC3H4 NUDT14 ENSG00000279259 LUC7L3 LIMD1 TOB2 IMMP1L INSL4 TASOR SNX19 EPHB3 ENSG00000259943 ENSG00000243024 TIA1 ARHGAP11B-DT MST1 ENSG00000225039 ELF1 ENSG00000276958 CACNG4
TRAPPC5 PUF60 SSC4D ARSJ PCBP1-AS1 ENSG00000272772 SCMH1 ARHGAP31-AS1 ZNF37A TRMT61A ENSG00000230997 CFAP298 AP000769.2 POGZ GPM6A CCN1 UBE2L6 OR51C4P CCDC159 TTC3 LOC105373888 ARHGEF4-AS1 EIF2AK3-DT AC012368.1 AC008115.4
ENSG00000254455 ZNF415 ERC1 FAM107B PTCH1 NEIL1 MYL12-AS1 ENSG00000262660 RMDN1 ENSG00000250115 CDC45 CACNA2D1 ENSG00000241362 MBD2 ENSG00000269590 EZR FADS1 PSG8-AS1 IRF2BP1 RNA5SP252 ENSG00000268153 ENSG00000236200 RNF166 RASL10B LAPTM4A
CLK3 AC007834.1 ENSG00000132832 MIR449C BACC1 DENND11 AL138899.1 LINC02454 ADAT3 TNRC6B IFT56 MAP2K2 AC073323.1 ENSG00000260735 TOP6BL MED14 ENSG00000219329 TRNP1 SNORD71 RLN1 S100A9 OR2J3 SNHG12 POLR3GL UNKL
PDIA4 PRAME-AS TFAP2A ENSG00000220347 ALKBH5 PFKFB3 LYSMD2 GCC1 CATIP PLAG1 PCNA MRNIP-DT POP7 SYPL1 DISP3 ADRA1D ENSG00000255533 LRRC9 RAP1GAP TFCP2 S1PR3 SLCO5A1-AS1 TRIM71 FMNL3 UBAP2
MRPL24 CAMK2G IFT70A SLC35E4 IDI1 GPR78 NPHS1 ENSG00000272443 LOC124903670 CD99P1 NUCLEOLIN OAT MYOM1 RNU4ATAC NEUROG3 DYNLT1 POU6F2 ANKRD46 RCN1 UPP1 PAQR5 MIR3939 LINC02154 ATP8B4 GON4L
TTI2 DOCK11 ZNF440 TBL1X MAFF LOC124900217 ANKIB1 CACNA1A VPS37A BTNL9 ITPK1 GAS1RR TRBJ2-6 MDP1 TPD52 MPP4 CCDC9 TMEM177 DMGDH SLC39A10 SLC6A6 TACR2 AC244131.2 METTL25B ENSG00000259637
AC005828.4 ENSG00000254670 LMTK1 ENSG00000243766 AL590730.1 CCDC24 ENSG00000245059 RP2 RNF14 KBTBD11-AS1 RNU6-952P STK10 TOB1 MIR5586 ENSG00000240050 ALDH1L1 HIPK1 KHDRBS3 DFFA CCDC117 CMTM8 ENSG00000250938 ENSG00000262304 ATOX1 FEZF1-AS1
AL592494.2 TMTC2 ENSG00000186301 ERMN SOWAHA STAT2 HPCAL1 CLPSL2 ISG20L2 BBS2 SNX25P1 MNX1 LOC115308161 POLN ENSG00000259750 UFSP1 ENSG00000279212 GABBR1 AL035416.1 ZRANB2 USP42 AC116036.2 C1DP5 TRIM33 AC015908.4
NAB1 UBL7-DT ENSG00000253477 ENSG00000186940 SFSWAP NENF ENSG00000241462 RASSF6 ITPRIPL2 RNU2-23P AP000347.2 H4C2 ENSG00000231441 C5orf15 SMPD2 TALDO1 CXXC5 CCDC93 FRAT2 ENSG00000264300 BPIFA1 TMED4 AC131235.3 RBM38 CPTP
ENSG00000159239 AF186192.1 SLC5A1 C1orf122 MYNN TMEM59L USP38 CETN2 SARAF MIR30D PCBD2 ELOVL6 LINC02684 DIABLO NFE2L1-DT SETD4 ENSG00000267383 ZNF496 ENSG00000223768 LCN8 HCRTR1 LOC105371129 TRAIP SORBS1 PA2G4
TATDN2 ENSG00000261349 TRGJ1 STK32A UBE2D4 AL596325.2 MOCS2 GEMIN4 C14orf119 ENSG00000228512 CBY1 LOC103344931 ENSG00000260148 GNPAT ENSG00000124224 ENSG00000233483 POLR2H VNN3P ENSG00000238021 TTC32 ZNF556 GSDME ZMYND19 SCNN1A STMN1
PHF12 PIGO-AS1 CNKSR3 AREL1 ERMP1 RBM27-POU4F3 SLC38A7 ENSG00000267280 CAB39 GPR146 SERP2 CCDC102B ACD IK ENSG00000280429 CHFR ZNF646 SLC25A53 ENSG00000264668 ATP6V0E2 PPIL4 DCN RANGAP1 GGCTP1 MIR5787
ENSG00000241592 CIMIP6 ABHD15 SCGB2B2 ENSG00000254791 CCDC9B UBA3 LTN1 H2BC27P SMAP2 ZNF749 MAP6D1 MMP15 ARTN RNU4-60P RPL36A UBE2E1 GAPVD1 THOC2 UBE2E3 FHL1 ADAMTS7P4 ULBP2 PCSK6 NRIP3-DT
CCDC63 ZSCAN1 ARHGAP45 MRPL13 LINC00870 C2orf69 YWHAB KCNA2 WWC3 MIR638 DALRD3 WDR82 ENSG00000261514 VSTM5 PPA1 TUBAP11 RPLP0P2 AC008703.1 RGS12 IKZF3 IQCE C11orf24 IFNAR1 ZNHIT3 SLC22A24
SNIP1 MBD3 ENSG00000283528 ST8SIA6-AS1 ZNF880 SPAG7 PGK1 ZNF750 PXN-AS1 LOC105372435 PPP1R3B LOC101927259 TRA2B ZNF274 AC007663.4 CENPX TPM2 IL17RA TFEB OVOS2P RNU12 CFAP74 GRM2 G3BP2 OASL
AC115618.1 LINC01399 CCNYL1 SLC34A2 FAM149B1 IGBP1 ZNF175 FZD10 ZNF667-AS1 ENSG00000230866 SPMIP10 RCC1L NR2C2AP GGN ENSG00000188280 ENSG00000275929 ENSG00000112541 MMP10 DAB1-AS1 XRN2 ELOF1 LOC105372295 DDX5P1 ING4 STAT4-AS1
CYP2U1-AS1 MUC1 SLC26A5 KDM7A-DT SLC25A32 TMEM100 LOC101928565 AC006566.1 NMT1 AL365356.1 RN7SL100P PPP2R5C LOC122526780 ZNF619 ENSG00000271361 MAFK DR1 CABLES1 MIR3613 ACTR2 SAMD15 C2orf92 ATXN1L PRRT3-AS1 SNCB
ACAT1 TAF5L ENSG00000258728 CFAP36 CDH3 ENSG00000254583 FTCDNL1 LRP1 ASH1L CHRM5 AACS INHBB PIP4P2 PLPP3 HENMT1 EYA2 ENSG00000263884 ZNF211 WIZ ENSG00000251508 TRIML1 ZNF182 ENSG00000256627 VPS45 SOBP
ENSG00000279393 GPSM2 TSPAN11 TIMM13 ZNF703 DYRK1B MNS1 ENSG00000204709 MAF TAF6 SUCO AC023442.2 VIM ZHX2 BTAF1 CD274 ENSG00000250244 ENSG00000262587 IGSF22 RAP1B LMNA SNRPB2 ZDHHC21 GLT8D2 ABCA8
FURIN SNORD55 RNU6-883P AC010654.1 AL449423.1 PUM2 STX11 MTMR9 EARS2 OR1X5P ZNF843 VPS13C DHX16 TMEM171 GPER1 CDT1 ENSG00000255663 EEIG1 HOXB3 UAP1 SPATA24 POLR2I ENSG00000263307 ABHD17A RASGRP2
PTBP1 IGLV11-55 LINC03018 TMEM263 APOLD1 QSOX1 MSH2 ENSG00000267144 PRKAB1-AS1 LDLRAD3 ENSG00000280032 C19orf47 SNORD15A TIGD6 LINC01337 KCTD1 AC090826.2 LRIG3 PGAM5 AC242426.2 EBNA1BP2 PPFIA1 RAB40C MICAL1 USPL1
LRPPRC PFKL CACUL1 AC117462.1 RPRD1B SNAP23 CUEDC1 USP31 CDKL4 NUDT1 AHRR TMEM245 MAGI3 LIG1 ENSG00000277099 PTAR1 MICU1 TSPO RMND5B TXLNGY TOMM7 RNF123 OLFML2A TBC1D9B PSMD7
VPS13A-AS1 PRSS3 ECT2 ENSG00000267166 SPC25 ENHO MVK INKA2-AS1 USF1 ATP5MJ BEND6 LINC02545 ENSG00000225506 ZNF423 ENSG00000244480 TP53I13 RASL11B MBLAC1 H3C12 AC068888.2 ENSG00000256594 AC079834.2 ENSG00000224322 SLC61A1 CDAN1
GDPD5 GBP1 ENSG00000231920 SETBP1-DT RDH13 NAPA ENSG00000261793 SRCAP-AS1 PIK3CA-DT MIDEAS NQO1-AS1 CYSRT1 P2RX2 VPS26C HOXB8 ENSG00000181355 AC024909.1 NUP107 AL359232.1 MIR4531 MAPK8IP1 UBALD2 GTPBP2 LYAR DDX24
ZNF525 FAR1 LOC124901051 ZNF746 LINC01126 SCAMP3 ZNF791 SLC66A1LP PTEN TMEM208 AC007250.1 PRKAR2B ISY1-RAB43 SLC43A3 DHFR PWP1 ZYG11B KRT8 BAIAP2L2 HSPA2 FGD5-AS1 PRMT5-DT MIF4GD-DT EIF3E PUS7L
SUGP2 ABCE1 FIG4 HM13-AS1 BEST3 NRSN2-AS1 ENSG00000272662 BIRC3 TMEM107 SMUG1 ZBED11 H2AC7 MAP1B LOC107984399 ZNF771 POLR2L AC011700.1 KIAA1958 EOLA2-DT CCDC14 MIR4519 RNMT MXRA8 ABCC4 TNFSF11
ENSG00000272086 AL357078.1 TRANK1 JSRP1 ENSG00000259404 CAMLG CRY1 ENSG00000229922 UBAC2-AS1 TMEM147 MRPS28 ENSG00000281472 CREBRF TMEM41A TBC1D8-AS1 ANKHD1-DT KLHL24 KCNJ12 SP5 SDAD1 CSNK1G2 LOC107985532 AC055811.1 PHACTR2 RYK
SMYD5 ENSG00000263809 XKR4-AS1 DEFB132 TXLNG BUD23 CCDC22 LINC02981 ENSG00000279935 CCDC66 TNPO1 TYW1B ENSG00000227179 ENSG00000226912 IGSF9B CLIP1 CRTAM DSCC1 PCLO IFNAR2 C2orf68 AUTS2 GET4 APLP1 SLC35F1
ENSG00000279752 TPI1 KLC4 ERICH6-AS1 MTCO2P20 TEX19 HBS1L TMED10 NEDD9 TSC22D2 AP005432.1 CELF4 GLRX TTC9C TNFAIP3 R3HDM2-DT MIR152 ENSG00000245526 AC004825.2 PPP1R9B IRGQ ENSG00000229582 FASTKD5 KIF7 SNCG
EDRF1-DT WDR43 AC016738.1 AC138360.1 SLEAR ENAM BCL2 ERBB2 COL4A2 ENSG00000233509 PI4K2B HCG20 MFAP1 HTATSF1 SEMA6A SIRT1 PLEKHB1 RPL36 ENSG00000247317 FLT4 CSRP2 FAM53A ENSG00000237138 ZBTB5 NEK1
SMIM10L1 ELP3 CDIP1 SMG9 RPS20P29 NCAPH2 ATPAF1 TTC16 IQCC NDUFA7 BUD13 MAPK9 KANSL1-AS1 ENSG00000225173 CCT6B SHISA8 AC012313.9 AGBL3 CNTNAP5 AF129408.1 POLR1B CMTR2 ENSG00000233848 KCNH4 H2BC7
NRSN2 RNU11-2P ACVR2B-AS1 ENSG00000242073 LINC02026 KCNK3 IL40 GTF2H3 MIOS CTSF GPRC5A PARP2 SLC30A4 RERG ENSG00000259532 RN7SL159P MAN1A1 CLCN2 AKR1D1 SLC35D4 DCAKD ENSG00000269139 ARHGAP22 AEBP1 SERPINB8
SIPA1L1-AS1 GBE1 MAP2K5-DT TERC CCDST ATP5MGP3 LINC03133 EIF3I CD72 SEMA6B TNS1 RFX3 CPLANE1 TSLIG2 KCND2 MIR3621 TPD52L1 ITPRID1 ENSG00000246250 ZNF689 BLOC1S1 IPO8 PIP4K2A ENSG00000248235 MORN4
AC109449.1 CCND1 CILK1 PPFIA2-AS2 PHF21A GRIA1 CISD3 NCAM2 IRF6 FRYL MIR676 ENSG00000267173 RHOB GDPD3 LMTK3 ENSG00000226580 VTRNA1-3 BPTF IER2 CCN5 H1-3 RPL21P131 AP001267.4 CLDN1 BOLA3
ENSG00000214439 RAET1G BUD31 ROM1 RNF224 SPC24 GREB1L-DT RASL11A PHF8 AC016907.2 MIR5188 SLC30A2 SPINT1 PPP5D1P GNL2 ENSG00000283563 AMBRA1 MRPL34 DENND5B-AS1 ENSG00000267047 FNTB FOXP2 USP47 HS1BP3 ENSG00000229559
AL161757.2 EEF1AKMT3 RAB11FIP5 SLC35F6 ENSG00000258790 TMEM242 CYRIB SLC4A8-AS1 PGLS RRBP1 ALKBH6 DGKA ENSG00000198277 ENSG00000253603 ENSG00000273179 HMGN4 GRK6 RNU6-410P C19orf53 ECI2-DT PHLPP1 AKIRIN2 ENSG00000266950 UBTD1 KCNIP3
GTF2IRD1 HCG27 MSX2 SP2 MORC4 FLJ13224 CENPC TOM1 LANCL1 TGFBR3L GEMIN2 MRFAP1L2 MRPS35 EIF2B2 POP5 CROCCP3 AC002456.1 NR3C2 ENSG00000272694 GIMAP2 CADM1 FOXP4-AS1 SUCLA2 ARHGAP31 LINC02800
ENSG00000260657 C8orf34-AS1 AJ239318.1 RNU5F-8P SPAG17 INPP4A PFAS SLC52A2 GFOD1 A2M-AS1 GAB2 SMIM10L2A PSKH2 COL22A1 MIR4661 SCN1B RPL32 PFDN6 ENSG00000280991 CPM AC006974.1 RNF144B ENSG00000256248 STON2 CASC18
TAF13 AC091965.1 CDH3-AS1 PAX5 AL121672.1 ATPAF2 DPH3 SPAM1 BCAS2 SLC41A1 EXOSC10 DCLRE1B HOMER3 TMEM222 THEM4 TRAV24 PYCR3 AC020743.3 UQCC3 ANKRD17-DT ZNF445 NFE2L2 HAGLR LRRC37A5P LPCAT1
FOXO1 SSBP2 PBX3 EEF2K RNA5SP399 YJU2B MCRIP2 ARHGAP32 TDG PCNX4-DT ENSG00000253582 NOL11 ZNRF1 NME4 AL355497.2 RIMKLA BSN ENSG00000272657 MFAP3 CAMK1D ENSG00000186448 LRP12 RPL7P7 LOC100289091 UIMC1
PCNT CAMP LIG4 SOCS7 CARM1 ATP9A TFDP1 PPDPF PRR27 AL513320.1 ENSG00000248821 UBALD1 MAP1LC3A MMS22L PGAP3 RABL3 LPIN2 TRAF3IP2 ENSG00000258611 LAMTOR1 LINC01031 ENSG00000249359 LINC02841 ENSG00000280277 NEIL3
ZBTB7B ABCC12 AGBL4-AS1 ADAT1 CFAP119 TMPRSS11F SNORD25 AC083880.1 RABL2A ENSG00000261071 MIIP MIR3173 TSPAN1 ZNF564 RABGEF1 ENSG00000224128 TMC1 CTSC ENSG00000257935 ENSG00000228274 NUDT18 EMP1 FBXL2 AGPS-DT WDR87BP
BMPR1B DNAJC5 NEDD1 TLNRD1 PRKG1-AS1 EHBP1 SRSF10 ZNF253 GRB2 PDP1 FBXO10 CEACAM20 SLC38A3 SAP130 AC137590.2 EIF3B UCP2 L3MBTL3 TIPARP ACTR10 ENSG00000273004 LOC102723413 COPZ1 SQLE-DT PTPRA
CAMK2N1 MCAT TAF5 HTATIP2 ZBTB33 ENSG00000244239 SNHG11 MIR1238 C1orf52 ZRANB2-DT ENSG00000257878 SECTM1 LMBRD1 DHX8 MIR548X2 RPS27AP5 ADAMTS3 ALAD MAF1 GPX1 LPCAT3 RNU6-806P ENSG00000278915 PEX10 SEC62
AL451007.2 LINC02473 FAM124A ENSG00000257976 ZBTB3 ENSG00000276229 GALNT17 ABT1 FBXO2 PPIAP83 PIK3R2 FKBP3 LINC02783 AC020891.1 AC010319.3 ZNF575 ENSG00000267097 ENSG00000259556 KLHDC9 AC004656.1 FXYD5 DHCR24 CPB2-AS1 GINS1 ATP13A2
POLDIP2 KCNK12 ENSG00000231547 MBL1P ENSG00000230185 ENSG00000214908 MIR5680 CT75 TTC39C QRFPR CCT4 ENSG00000281721 NPSR1-AS1 SUPT5H ANGPTL3 FBXW5 SPIN2B CMPK1 ITPRIP CEP170B ATOSB YWHAG ENSG00000237936 JAKMIP2 AC018445.1
PRUNE1 ZNF697 ZC3H8 RRP8 IFNGR1 LINC01482 SDK1 TRAV10 ATP1A1 TMEM30A-DT KCNMB2 ZBTB20 ENSG00000279056 POLR3B HMGB1P36 ENSG00000272677 TAF15 GNPTG SPATA6L CENPI MOB1A PPP1R13L LINC03143 ENSG00000215380 PECR
ENSG00000229917 ENSG00000250523 EP300-AS1 ENSG00000268870 MYEOV LINC02210 COPS5 MUL1 PAXBP1 ENSG00000255145 FKBP14 LACTB2 DNPEP SKOR1 DUSP8 BTNL8 NSMCE4A AC055717.2 PAQR4 FOXD3-AS1 XPO1 DIPK1A ZNF146 AC011731.1 MEMO1
ZFYVE26 IL1R2 GDPD1 RSPH3 TRIAP1 PSMD13 DNAI2 AC093249.2 ENSG00000267261 ADORA1 HMCN2 WNK1 ENSG00000232445 KCTD2 AQP6 COA4 STAM-DT ENSG00000231808 PPFIA4 AL121985.1 INO80E DYNC1LI2-DT DNAJC24 SLC12A8 ZNF511-PRAP1
ENSG00000273155 LOC124900516 INTS13 ENSG00000196951 SNN GUF1 SLC7A8 VPS26B SDHD RUVBL2 IDH1 CDC42SE1 RNU6-360P LPGAT1 DESI1 NDUFB2 RABGGTB ENTPD8 AC135279.4 AC017048.3 PACRG AL136115.1 LINC02833 ALKBH2 TTC31
ARL13B DHRS4L2 CDH13-AS2 ENSG00000236021 ENSG00000264488 FAM228B CEACAM22P TMSB4X RN7SKP175 LINC00940 METTL23 PPIAP68 ENSG00000229332 HMGXB3 PIWIL4-AS1 FGF12 GRIK4 AC025754.1 MGP LOC100652758 WDR36 ZC3H14 ENSG00000226386 XCR1 PLXNA3
AP003068.1 TRIP4 AC034223.1 RNU6-491P TMEM61 ZNF487 LHFPL6 GDF15 EIF4A1 AC068205.1 AKAP5 AC092431.1 AKAP12 PIK3R1 TECR PARS2 ECSIT HELZ2 USP4 SLCO5A1 PNPT1 TMEM260 TRAV8-3 FAM21EP RPS10
ABHD12 MAPKAPK5-AS1 NCK1 LINC00957 B3GALNT1 GCH1 AVIL LIPA RNF6 KRIT1 ORC6 AL161729.1 AL161669.3 YAE1-DT TSLIG3B CASZ1 ENSG00000279663 UVRAG CHIT1 ZNF611 HNRNPC RASSF3 LMTK2 KBTBD3 SH3RF1
FO704657.1 LRIF1 FOXP4 LINC00474 GYG2 GHRHR SSBP1 ENSG00000267199 AC067930.1 ENSG00000259983 IRF7 AURKAIP1 ENSG00000252211 ENSG00000259349 TRGV4 UTP6 HIVEP1 FAM230I LHX1-DT LRRC52 RNA5SP162 SCARA3 PROM2 AL138916.1 GDPGP1
PPP4R2 RAB29 CERS1 NPTX1 C1orf116 PRPSAP1 FZD10-AS1 ENSG00000229900 SHANK2 ARFIP2 VEGFB ENSG00000272896 POLA1 ENTPD4 UQCRQ CRK CXCL6 RALGPS2 LCN12 CACTIN GTF2IP4 AC011468.5 VPS36 ENSG00000178882 MIR1302-5
CREB3L1 CD99 ENSG00000224321 GATAD2A C11orf65 AC104662.2 PAPSS1 AC069148.1 PIK3C3 ORAI2 CIMIP2C LOC105372558 AC002511.1 AMMECR1L NAA20 YIPF4 RNF216 TSR3 PEG10 PHF23 PROKR1 COLGALT1 CALB1 AKAP13 CACNB2
MIR130AHG RNF7 FCF1 ASCC3 HDHD3 KTN1 WDFY2 LHFPL5 HOXB7 VPS18 MCCC1 HBQ1 SYCP2L STC1 FAM86HP ENSG00000224087 LURAP1L PSME3 LRRIQ3 ID3 NWD2 ENSG00000224032 PRKCA ENSG00000249262 KXD1
P3H2-AS1 PACSIN2 MPP2 AL162274.1 RPS23P8 MRPS25 DGKI ENSG00000269954 KLC2 SLC9A6 DDO PLXNA2 ZNF8-ERVK3-1 CRCP ENSG00000254610 MARCHF7 RPS6KA1 CALU ERVH48-1 AC074194.1 BAD DPY19L2P3 AC008966.2 ELF3 SMAD6
AC097110.1 SLC25A17 AAMP NUP210P1 RBCK1 SRGAP1 PBK KPNA1 BRINP3 RIBC2 SNX10 CICP12 ZFP91 BRD8 LANCL2 CARD19 LOC101927495 C17orf100 RNA5SP512 TIMP2 ENSG00000269303 HEATR5A GRIN2C ANKRD20A11P ACAD8
GTF3C1 AC074212.1 TMEM229B GOLGA3 NSUN4 SPHK1 FHIP2B ZBTB10 FAM220A FKTN-AS1 CAMK1 RAE1 ENSG00000277524 MAHAC FBXO33 FMR1 TBC1D31 GNA12 C5orf22 FNTA ACSS3 MAN1B1-DT TRIM59 SCD MORF4L2
NSL1 VEZT CHD6 CHST14 SHQ1 MX2 DENND3-AS1 NSFL1C FBXW4 ZNF19 OSCAR SLC2A8 SMG7-AS1 ENSG00000249085 RNF222 CD109 TUBA1C RHBDL2 TFE3 MAPK10 AC004241.4 CYB5R5 LRRC8C-DT KAT2B TOMM70
NOL10 CACNA2D2 SLC25A48 AC010336.1 AL137060.3 LINC01336 ENSG00000270673 ENSG00000264714 ZNF75D ZKSCAN7 SP110 TPRG1 TMEM108 NEURL4 LINC02774 INTS3 ENSG00000283529 TACR1 ENSG00000203706 CKMT2-AS1 GEM SNORD38C SEC24C COP1 ZNF267
NDUFB6 ELMO1 CCDC191 SLC25A20 LAMTOR3 LOC105371757 FIBCD1 RBMS3-AS2 SNORD118 MTA1-DT SLC1A3 KLF4 DYRK4 DRC5 PNRC2 KLF17P2 MINDY2-DT RFC1 DENND3 PRPF31 SDHAF3 DUBR ARIH2 TUBB EDRF1-AS1
FAM43A ENSG00000256566 AC110769.2 CLIP2 ZNF764 AC119677.1 UGT2B28 SPEF2 RRAGD CMTM6 SARNP AC097358.2 ENSG00000257052 JKAMP UBXN1 TEFM ATP11A MRPL39 DMD RNF126 IFI44L CIPC TMEM39A ABCB4 PACC1
AC073508.3 DBIL5P RASSF8 ALG6 NOCT SUN3 H1-2 ENSG00000248337 CNEP1R1 RAB37 ENSG00000237021 ARFRP1 GALNT7-DT EFEMP1 INKA1 SYT11 ENSG00000237517 FBXW2 MIR618 FASTKD2 SMKR1 ADD3-AS1 RTN2 RADX NFKBID
USP28 ZNF71 MTDH ENSG00000257599 ENSG00000228043 HAP1 ENSG00000187695 PHEX-AS1 HMGXB4 PLEKHG6 LYN DPYD-AS1 H2BC5 SMARCAD1 ACTL6B LINC02418 SETD1B RARRES1 ALG1L9P ALG3 ZNF827 AL136301.1 SULT1A1 AC010913.1 PLA2G12A
HOXD10 NUMBL ENSG00000270562 YDJC U2AF2 ABHD18 CAP1P2 SLC9A2 OAZ2 MIR4677 MTCL2 SSPN HARS1 FAM111A-DT ZNF43 NCOA2 LIN28B-AS1 FAM3B EIF4ENIF1 AGBL1 FOXK2 ANO8 ENSG00000254554 ENSG00000235082 OTUD6B
UBE2W GCHFR PRSS16 LCMT1-AS1 WIPI2 ENSG00000120341 CANT1 GBF1 DCAF12 MIR210 MTMR9LP SPAG9 ENSG00000226766 ZNF845 ENSG00000279925 BCL2L1 KPNA2 MRM1 ANKRD62 ENSG00000225511 EP300 AP001269.4 LOC124904695 DIO2 GPSM3
ENSG00000279708 RPPH1 SLC66A2 LOC101927708 AMOTL1 ENSG00000226352 RPAP1 LRP5 SDCBP2 HOXD13 AP000350.5 ATP13A1 TSC22D1-AS1 PGLYRP2 NTNG2 SLC15A4 ACP6 ENSG00000257852 TMEM129 SGF29 RECQL5 ENSG00000251537 RANBP10 NPM1 AP000477.1
EIF5A2 PIGQ PSMG2 ENSG00000240524 ATP5MF COPB1 ABCA11P ENSG00000231856 PRRT3 NOL7 SLC26A7 DNAJC16 STK36 PRKD1 WWTR1-AS1 SMYD2 ENSG00000237620 NHEJ1 KRT18P44 ACOT9 ZNF738 ENSG00000244009 ENSG00000223799 JMJD6 CIB4
ENSG00000258284 MIR6854 AC211433.2 RPL15 ENSG00000224988 ZNF76 VPS33A LINC00933 COASY AC008622.2 NDFIP2-AS1 ASS1 ENSG00000279909 PLD1 DDX55 CFAP20 SNORA74D EXOSC3 CNR1 LINC02366 MTUS2 TMEM25 ENSG00000280186 SLC6A1 ENSG00000225138
AC093904.1 ENSG00000260774 SPICE1 ENSG00000263963 PEG13 KAT6B C19orf38 FREM2 BHLHE22-AS1 UBR7 DHCR7 ZNF333 FAM76A CREBBP ARSG TRAM2-AS1 SPATS2 RNU6-1177P LOC112268270 SRRM5 TEN1 PLD2 RNF139-DT TAFA1 AC090360.1
CELF6 PKP2 SLC6A4 RAB18 ANKRD36BP2 AC134043.2 RBM12 CHRNA9 RBM39 AC138393.3 KIFC2 AC027018.1 DDX50 SYT15B SNX9 ARHGEF10L PES1 COPS7B COX14 TAF9 SPAG8 RNU7-74P NIPAL1 AL136181.1 ADCK1
PKD1P6 BCL6B ENSG00000238150 RIMS2 TUBA4A GOLT1B LOC124909376 AQP11 IGLV9-49 C11orf98 EMC8 APPL2 SSTR5-AS1 AL139288.1 DEGS1 ZNF532 ATG5 EEA1 HIRIP3 FGF12-AS2 SH2D6 EFCAB7 TMEM184B-AS1 SHROOM1 INO80B-WBP1
BCAN RBM5 CDC42EP2 RAB9B EHHADH NDUFA12 P2RY6 BMAL2 EXT2 COLCA1 FGF8 H3P1 ENSG00000273299 ODAD4 GNL3 ENSG00000154874 WWTR1 NIF3L1 SH3BP5-AS1 USP30 ENSG00000280054 GATAD1 ENSG00000266149 SLC35B3 AC023394.2
EFHD1 GRM4 ENSG00000271500 CLPTM1L RNA5S17 GCNT1 JARID2 ENGASE CDK2 AC015726.1 ENSG00000225046 GMEB2 ENSG00000260641 ADRA1A CLIP4 LNC-LBCS SAXO2 TNIP1 AC005224.1 LRRC34 OSBPL8 ENSG00000267452 ENSG00000249956 LOC124900563 ENSG00000264187
SLC25A26 ENSG00000226396 SMARCD3 LOC124904917 AL645608.7 SPARCL1 CCNL1 PSMD4 SYNGR2 NUP37 KCNE4 KCTD20 AC117394.2 ENSG00000251569 PIDD1 SLC22A10 ENSG00000229782 AC005100.1 ENSG00000225728 SREBF1 M1AP SCYL2 MIR887 MED23 CATIP-AS1
TMEM132E LRRN2 ZNF426-DT RPS17P12 TAB3 ENSG00000224157 PPP2R5A LAMTOR5-AS1 CHST3 SCGB1D2 GLT8D1 ENSG00000224110 SLFN13 ENSG00000184523 CDC42EP1 WBP2 ANKRD20A3P TSLIG3C ZNF449 ENSG00000279976 ENSG00000205534 PITX1-AS1 ECHDC2 BRF1 GATD1
PANK3 ALG1L1P LRRC8A MYSM1 DHX33 ENSG00000241947 AC068985.1 RNF213-AS1 LINC01426 RNF149 GPR63 AL691403.2 RNA5SP18 TRPC1 DEFB121 EDEM3 RNF43 ENSG00000278334 ASH2L MON1A FAM149A TWNK FLNB TLX1 HDHD5-AS1
MIR4790 PWWP3B TIMM9 ARRDC3-AS1 ZNF620 SAMD9 ENSG00000270299 EIF4E MIR759 DEF6 TUBA3FP ENSG00000230990 CEMIP ZSWIM8 AL118558.3 LINC01833 RNASEK SAAL1 RAB3B ENSG00000267594 CDCA8 DLK2 CFL1 RNU6-559P MIS18A
RNU6-999P AC073842.2 HSPA4L ENSG00000228288 TMEM60 ENSG00000256155 CACYBP ZSCAN5A-AS1 LIX1L TNFRSF8 RNU6-742P PINX1 Z97653.1 ENSG00000273340 FHAD1 MPPED1 TBXA2R HAVCR1 IFIH1 ENSG00000259288 AC114956.1 ZP3 LINC00304 TBX6 ENSG00000235629
LOC105369885 TBC1D25 PHLPP2 HS3ST2 ZNF134 VPS72 C16orf86 ZNHIT6 AC096577.1 AC087897.2 SCN3A ZDHHC16 MSL3P1 TTC27 LINC02658 RPL17 C1S ARHGAP5 DLGAP5 BAZ1A BAX AK6 MTNAP1 MXD3 TMUB2
ENSG00000269547 RPS3AP7 ENSG00000217801 AC104653.2 TUBGCP6 LINC02343 LOC105372430 ZNF480 MTFR2 ZNF484 SLC12A5 SYNE1 RAPGEF4 GATA5 STEAP2 ATP5MC3 ENSG00000258633 BBLN GPKOW SGCB CARS1 NBPF9 FOXA3 EMG1 CCDC28A
AC090791.1 AL360268.2 SF3B6 BTG3-AS1 TECPR2 RPS21-DT UBE3A PYCR2 SLC2A11 YARS2 CIDEA TMEM164 PHF1 PNISR RIOK3 ERAP2 CFAP70 SLC39A11 AKR1C3 PSMD6 EPOR UNC13D MSC ZNF84 ELL3
DNAJC30 EGFLAM PTGER4 ANKRD37 PAPLN TRGV5P BBX RCBTB2 IDH3B RNU6-339P RBM7 SMARCB1 PIGS BABAM2 CXADR LINC00921 TOX-DT DYSF NFX1 FYRD1 ENSG00000245322 KNTC1 DST ENSG00000244879 ENSG00000265015
GCDH TUBB4A POMT1 DENND6A-DT ST8SIA6 TM9SF1 HESX1 KIF1A ENSG00000151327 DNMBP RPS6P10 TIAM1 NTAN1 ENSG00000273654 SLC30A9 SRRD AKAP8L GJB1 TRIB2 ULK1 ENSG00000248503 TPR BTN3A1 TRIM65 PRMT5
SPCS3-AS1 GMPR2 CDC42SE2 FRMPD1 TRABD-AS1 ABCC10 KIAA0319 FBXL17 RDM1P5 CDC14A MIR6856 RSF1 ENSG00000253563 LINC03065 ZNF321P MIR7-3HG ZNF704 ARID3C AP000911.1 SLC17A2 VPS54 TSGA10 EHD3 LOC124906195 NUP93-DT
SH3GL2 AC012508.2 FAM131A EEF1A1P26 PAK2 LRP4-AS1 PIK3CD-AS2 ZNF224 MIPEPP3 CACHD1 THRSP CUX2 PACSIN3 EMC6 STAT6 FAM3A SYTL4 ENSG00000253633 MIR3928 DDX46 TUFM ENSG00000254332 TRMT44 CCDC120 TAC1
AIFM1 ZFP1 RPS4X FUT8 THRB TSHZ1 SRSF2 ZBTB14 OLA1 PFKP RPP30 RANBP2 MEGF10 GUCY1B1 GTF3C6 MRPL18 GNB4 PDK3 BAAT COPA SCTR RAB8A SOCS4 ENSG00000239881 ANKRD33BP1
ENSG00000271538 ENSG00000234928 BICD2 RAD9A CNOT10 AC090607.5 CITED1 SF3B2 WNT16 ZIM2-AS1 AC012588.1 PCSK4 RPL10P12 MIR4665 PLOD2 MYORG SNORD43 ETF1 ICE2 SYN1 CIB2 ENSG00000261420 INO80 ENSG00000279065 HMBOX1
MAPKAPK2 YIPF2 TRIM36 RFXANK AL353803.4 PRKDC EDAR AC010519.1 BAHD1 HNRNPL COL9A3 CLIC1 MGST1 AC135178.4 DEPDC7 CDK5 TOR3A SNX31 USP53 NSMCE2 PPIG ATP2B4 CFAP58 DDOST CDK5RAP1
MLANA PDF ZG16B VCPKMT ZNF561 GPD1L WASF1 ZNF184 ATP5ME BAP1 AC079414.3 KDM1A AC025580.3 ACTR8 RFX6 PXYLP1 FBXO28 ENSG00000272894 RN7SKP182 SPRING1 LNCTAM34A POLI LHX4 SCLT1 ZIC2
SNORD61 ARFGEF1 OSBPL10 SNTB1 SPSB1 Z95114.1 HMOX2 ENSG00000231622 CDC27 CHUK ZNF470-DT ENSG00000216721 LMF1 FBXO34-AS1 ZNF696 HTD2 NCBP2 ZBTB16 HLX-AS1 SLC52A3 AGFG2 SHLD1 CLEC12B GALNT4 ENSG00000270876
NUDT16 FAM168A ZNF695 CBX7 SPRTN BMPER ATP6V1C2 LOC102724023 ENSG00000273189 INPP4B COL9A2 AL358473.1 PCDHGB2 TIFA PTPRR RAPGEF3 GPHN KLHDC10 CNNM4 PLEKHA1 ATP8A2P2 ENSG00000226419 METTL1 STAB2 AC097724.1
ZNF283 SQSTM1 ENSG00000238058 NFYB CHRNE ENSG00000270761 AC007038.2 FANCB PRKAR2A ENSG00000223741 MZT2A DIAPH3 ENSG00000213080 PLXNB3 MEGF9 RSBN1L RADIL MIR4281 PTDSS1 ENSG00000267653 RAB1A USHBP1 COG1 ZNF436-AS1 PRORSD1P
SAT1-DT RNY3P7 CDKL3 ENSG00000278922 ZEB2 RCC1 LOC124905068 DNAI1 DDIAS PTPRT-DT AC009097.4 MAPK14 PCTP RAET1L SNUPN TLE4 KSR1 PPM1J SCRN2 AC132872.2 CTC1 ACTN3 NXPE3 MMD MIR4999
ENSG00000259251 DDIT4 IL1RAP ENSG00000268564 GAR1-DT RPL7L1P12 LINC01275 KIAA0087 ARL15 ADM EPHX4 MIR4458HG RPS3A AP005432.2 RNU7-65P TIMMDC1 PRPF3 LRRC37A15P LOC107985101 RNU4-26P LRRC8C CSTF2T PITRM1-AS1 SCAF4 CFAP107
HNRNPDL WWC1 TRPM2 ENSG00000274760 PCCA SENP2 PLAGL1 AL080276.2 DDX11-AS1 ENSG00000233170 PHPT1 PLXNA4 ATXN1 ABCC3 NOTCH1 CYP51A1-AS1 KLHL9 UFC1 ENSG00000141858 B2M HOXD8 XRRA1 LIMK2 POM121L2 RBM4
LUZP1 PCED1B ENSG00000267532 NEXMIF SMC3 DGAT2-DT RPL11P1 KDM2B DRC9 ENSG00000241143 ENSG00000259477 MAPK11 AC002310.2 DHX38 ENSG00000176124 PRRG2 NELFE GPHRB LINC03051 MSC-AS1 SYT16 NCBP2AS2 SRP9 LIN9 NUP214
